GO term: postsynaptic specialization membrane
Species: Mus musculus
Database: Gene Ontology annotations
Description: The membrane component of the postsynaptic specialization. This is the region of the postsynaptic membrane in which the population of neurotransmitter receptors involved in synaptic transmission are concentrated.
Identifier: GO:0099634
Parent terms: is a synaptic membrane; part of postsynaptic membrane; part of postsynaptic specialization
Child terms with annotated genes: postsynaptic density membrane (169); extrinsic component of postsynaptic specialization membrane (13); postsynaptic specialization membrane of symmetric synapse (1)
Aspect: cellular component
Evidence codes: IBA biological aspect of ancestor; IDA direct assay; IEA electronic annotation; IEP expression pattern; IMP mutant phenotype; ISO sequence orthology; ISS sequence or structural similarity

Genes annotated directly (32):
- Glra4 (glycine receptor, alpha 4 subunit): is active in, IDA (part of glycinergic synapse; part of retina) PMID:17154252; IBA
- Nlgn3 (neuroligin 3): is active in, ISO
- Chrnb2 (cholinergic receptor nicotinic beta 2 subunit): is active in, IDA (part of cholinergic synapse; part of superior cervical ganglion) PMID:12079404; IBA; ISO | located in, IEA
- Kcnd3 (potassium voltage-gated channel, Shal-related family, member 3): is active in, IDA (part of GABA-ergic synapse; part of cerebral cortex) PMID:17122053 | located in, IEA
- Rapsn (receptor-associated protein of the synapse): is active in, IDA (part of neuromuscular junction) PMID:27225759; IMP (part of neuromuscular junction) PMID:27225759; IDA (part of skeletal muscle fiber; part of neuromuscular junction) PMID:9136771
- Glra3 (glycine receptor, alpha 3 subunit): is active in, IBA; ISO
- Slc12a5 (solute carrier family 12, member 5): is active in, IDA PMID:11395011
- Glrb (glycine receptor, beta subunit): is active in, IBA
- Chrng (cholinergic receptor, nicotinic, gamma polypeptide): is active in, IBA
- Slitrk3 (SLIT and NTRK-like family, member 3): is active in, IEA; ISO
- Nlgn1 (neuroligin 1): is active in, IBA; ISO | located in, ISS (part of hippocampal neuron); ISO
- Chrna4 (cholinergic receptor, nicotinic, alpha polypeptide 4): is active in, ISO
- Nlgn4l (neuroligin 4-like): is active in, IDA (part of glycinergic synapse; part of retina) PMID:21282647; IMP (part of glycinergic synapse; part of retina) PMID:21282647; IBA; ISO
- Chrnb4 (cholinergic receptor, nicotinic, beta polypeptide 4): is active in, IDA (part of cholinergic synapse; part of superior cervical ganglion) PMID:12079404; IBA
- Kcnd2 (potassium voltage-gated channel, Shal-related family, member 2): is active in, IDA (part of GABA-ergic synapse; part of cerebral cortex) PMID:17122053 | located in, IEA
- Lrrtm2 (leucine rich repeat transmembrane neuronal 2): is active in, IEA; ISO
- Chrnb1 (cholinergic receptor nicotinic beta 1 subunit): is active in, IDA (part of neuromuscular junction) PMID:4781450; IBA
- Glra1 (glycine receptor, alpha 1 subunit): is active in, IBA; ISO
- Chrnd (cholinergic receptor, nicotinic, delta polypeptide): is active in, IDA (part of neuromuscular junction) PMID:4781450; IBA
- Shisa7 (shisa family member 7): is active in, IDA (part of glutamatergic synapse; part of hippocampal formation) PMID:29199957; IEP (part of glutamatergic synapse; part of hippocampal formation) PMID:29199957; IMP (part of glutamatergic synapse; part of hippocampal formation) PMID:29199957
- Chrne (cholinergic receptor, nicotinic, epsilon polypeptide): is active in, IDA (part of neuromuscular junction) PMID:12832540; IDA (part of neuromuscular junction) PMID:4781450; IBA
- Hspa8 (heat shock protein family A (Hsp70) member 8): is active in, IDA (part of glycinergic synapse; part of spinal cord) PMID:21209184; IDA (part of glutamatergic synapse; part of spinal cord) PMID:21209184
- Gabrb2 (gamma-aminobutyric acid type A receptor subunit beta 2): is active in, IDA (part of GABA-ergic synapse; part of dorsal plus ventral thalamus) PMID:26297893; ISO | located in, ISS; ISO
- Gabra3 (gamma-aminobutyric acid type A receptor subunit alpha 3): is active in, IDA (part of GABA-ergic synapse; part of amygdala) PMID:22666188; ISO
- Lrrtm1 (leucine rich repeat transmembrane neuronal 1): is active in, IEA; ISO
- Chrna10 (cholinergic receptor, nicotinic, alpha polypeptide 10): is active in, ISO
- Glra2 (glycine receptor, alpha 2 subunit): is active in, IDA (part of GABA-ergic synapse) PMID:15329889; IBA
- Gabra2 (gamma-aminobutyric acid type A receptor subunit alpha 2): is active in, IDA (part of GABA-ergic synapse; part of hippocampal formation) PMID:14627650; IDA (part of GABA-ergic synapse; part of amygdala) PMID:22666188; ISO
- Chrna3 (cholinergic receptor, nicotinic, alpha polypeptide 3): is active in, IDA (part of cholinergic synapse; part of superior cervical ganglion) PMID:12079404; ISO
- Chrna1 (cholinergic receptor nicotinic alpha 1 subunit): is active in, IDA (part of neuromuscular junction) PMID:4781450
- Nlgn2 (neuroligin 2): is active in, IDA (part of dopaminergic synapse; part of striatum) PMID:27035941; IBA; ISO; IEA
- Chrna7 (cholinergic receptor, nicotinic, alpha polypeptide 7): is active in, IDA (part of cholinergic synapse; part of superior cervical ganglion) PMID:12079404; ISO | located in, IEA

Genes annotated directly: is active in, ISO; IEA (10):
Cdh10, Chrna9, Epha7, Gabra4, Gabra5, Gabrb1, Htr5a, Kcnb1, Lrfn3, P2rx6

Genes annotated directly: is active in, ISO | located in, ISS; ISO (4):
Gabrb3, Gabra1, Gabrg2, Gabra6

Further genes annotated to more specific terms (166):
Oprd1, Dcc, Grm1, Grin3b, Gsg1l, Hspb1, Afdn, Grin2a, Syndig1, Robo2, Grin2c, Notch1, Fgf22, Cnih2, Gpr158, Neo1, Lrrtm3, Drd3, Neto2, Ntm, Drd5, Slitrk1, Grm5, Tmem108, Lrrc4c,
Sema4c, Dlg3, Lrrc7, Ptprz1, Neto1, Grik3, Cacng2, Wrap53, Grin2b, Crhr1, Gria3, Csmd2, Lzts1, Dgkb, Grik4, Asic2, Igsf9, Sema4b, Slc16a7, Dlg2, Sorcs3, Trappc4, Lrrc4b, Cnksr2, Elfn1,
Anp32e, Clstn2, Itga8, Adcy1, Arc, Nrg1, Cacng5, Lin7b, Adgrb3, Lrrc4, Efnb3, Sema4f, Lrfn2, Olfm1, Adam22, Lrp1, Nrcam, Ptprf, Tiam1, Tmem240, Rtn4, Grin1, Lrrc15, Chrm4, Nptx2,
Efnb2, Lrrtm4, Plppr4, Ptprt, Epha4, Lrp8, Stx1a, Pde10a, Mkln1, Nptn, Lrfn4, Mdga2, Dgki, Notch2, Erbb4, Sorcs1, Lrfn5, Iqsec3, Chrm3, Slc30a1, Slitrk5, Mpp2, Grik5, Olfm2, P2rx4,
Grid2, Ptpro, Igsf21, Mdga1, Iqsec1, Dagla, Shisa9, Grin2d, Kcnt1, Adra2a, Adra2c, Akap9, Pacsin1, Dlg4, Cacng3, Igsf11, Rgs7bp, Il1rapl1, Lrfn1, Atp2b2, Gria4, Prr7, Kcnab2, Nsg2, Grin3a,
Prrt1, Scrib, Kcnk2, Kcnh1, Actn2, Scn8a, Gria1, Grik2, Clstn1, Lin7c, Iqsec2, Elfn2, Nectin3, Lin7a, Cacng4, Shisa6, Ptprs, Chrm1, Gria2, Rnf10, P2rx2, Cacng8, Sigmar1, Grik1, Asic1,
Rgs9, Vdac1, Abhd17a, Celsr3, Prrt2, Cyth2, Cacna1c, Vangl2, Clstn3, Abhd17b, Grid1, Abhd17c, Ryk, Sorcs2, Dlg1, Cacng7
